'de novo' protein folding
Mus musculus, Gene Ontology annotations

The process of assisting in the folding of a nascent peptide chain into its correct tertiary structure.

Identifier: GO:0006458
Synonyms: nascent chain protein folding
Parent terms: is a protein folding
Child terms with annotated genes: 'de novo' cotranslational protein folding (3); 'de novo' post-translational protein folding (3)
Aspect: biological process
Evidence codes: IEA electronic annotation; IMP mutant phenotype; ISO sequence orthology; ISS sequence or structural similarity

Genes annotated directly (2):
- Tuba1a (tubulin, alpha 1A): involved in, IMP PMID:20603323
- Lonp1 (lon peptidase 1, mitochondrial): involved in, ISS; IEA; ISO

Further genes annotated to more specific terms (6):
- Dnajc2 (DnaJ heat shock protein family (Hsp40) member C2)
- Entpd5 (ectonucleoside triphosphate diphosphohydrolase 5)
- Pbdc1 (polysaccharide biosynthesis domain containing 1)
- Selenof (selenoprotein F)
- Sh3glb1 (SH3-domain GRB2-like B1 (endophilin))
- Telo2 (telomere maintenance 2)
